# collagen V binding

Organism: Rattus norvegicus
Source: Gene Ontology annotations
Aspect: molecular function
Evidence codes: IBA biological aspect of ancestor; IEA electronic annotation; IPI physical interaction; ISO sequence orthology

Binding to a type V collagen trimer.

Genes annotated directly (5):
- C20h6orf15 (similar to human chromosome 6 open reading frame 15): enables, ISO
- Ecm2 (extracellular matrix protein 2): enables, IBA; IEA; ISO
- Gpc1 (glypican 1): enables, IPI with Col5a3 PMID:15383532
- Hspg2 (heparan sulfate proteoglycan 2): enables, IPI with Col5a3 PMID:15383532
- Thbs1 (thrombospondin 1): enables, IEA; ISO

Identifier: GO:0070052
Parent terms: is a collagen binding
